Organism: Homo sapiens
Source: ChEA3 tissue library, osteoblast
Content: genes co-expressed with the factor in samples of this tissue

Co-expressed genes (300):
SFRP2, TFAP2B, GP1BB, NF1P8, KRT18P3, RP11-578F21.10, ST6GAL2, CACNA1H, SFT2D3, CTD-2544L4.1, CTD-3051L14.13, RASA4CP, RP11-366M4.17, SAP18P2, LAMP3, YBX3P1, ALOX5AP, RP11-347C12.8, RP11-419C19.1, MED15P8, CLUHP4, NKX6-2, DCAF8L2, CHAT, F2RL2,
E2F6P4, SPINK5, FBN2, PCDHA14, HERC2P11, PCDHA6, PGBD4P8, TLL1, RPS2P7, BNIP3P9, COL4A5, OR5B12, RP11-190G13.4, RP11-710M11.1, SINHCAFP1, RP11-288C17.1, MMRN1, AC104131.1, CDC27P2, SNX18P4, RP3-497J21.1, TACSTD2, PCDHA8, CALY, ZFP42,
INPP5F, TLR9, GLRA4, FAR2P4, DLX1, DNM3, CLSTN2, PCDHA5, NPY1R, HACD2, TM6SF1, COL4A6, RP11-89B16.2, SH2D1A, PCDHA3, FOXB2, BMS1P9, EXOC3L2, SLC18A3, ACHE, SH2D3C, MIA, MAGEL2, TMEM63C, AC073310.4,
SEPTIN7P3, RP11-329A14.1, C1orf87, DCLRE1CP1, RP3-477O4.5, GPR25, CALCR, SERPINF2, PCDHA12, RP11-326C3.4, GPR63, PCDHB2, TFEB, AC010091.1, EGLN1P1, IFITM5, RP11-220D10.1, HIF3A, CRIPTOP2, RP11-250H24.6, RP11-106M7.4, SUMO2P6, COL9A2, F2R, CEACAMP1,
RASGRP2, OR51E1, FBLL1, CABLES1, RP11-402J6.3, PCDHAC1, PRB4, GPAA1P2, RP11-257K9.8, MMP23A, POM121L8P, ZSCAN1, PCDHA7, PAPPA, MTATP6P19, NLRP2, SOWAHB, LHX8, DDX11L16, CICP3, DMD, MMP23B, RPS4Y2, MESTP4, POTEF,
PKIB, STK10, AC007312.3, BBOX1, OR2A14, RASSF4, GOLGA8S, AC003002.4, FIBIN, SOWAHD, RPL9P25, RAB1C, DCHS2, RP11-754I20.3, MIR1915HG, NDST3, AFAP1L2, RP11-216L13.17, TBX1, SLC5A2, SPRY1, ZSWIM4, ATP2B3, HOXC12, GCNT2P1,
EVX2, AC098831.4, METTL24, RPS26P13, MDFI, RP11-1223D19.5, RP4-800M22.4, MTCO1P55, POLRMTP1, AP000619.5, TPSG1, POU3F1, IL25, PBX2P1, ATE1OSP, FZD2, RAB11FIP1, RP11-182J1.14, ITM2C, NIPAL4, B4GALNT4, FMO6P, PMS2P7, FABP5P14, TSPAN5,
RP11-462H3.2, RP5-1056L3.3, TJP3, TMEM125, RNASEH1P2, TTYH3, RP11-549L6.2, PKP2, UGT2A1, RP11-498D10.8, RP11-550F7.1, CCR9, GLT8D2, EBF4, PPIAP13, ADA2, TGFBR3L, PAX3, STK25P1, RNASEH1P1, PCDH8P1, SETP3, IGFBP7, ZCCHC3, COL6A5,
RP11-89K11.1, RP11-290H9.2, SPEG, KRT8, NPM1P12, PCSK1N, JUND, RP11-395L14.13, RP11-1167A19.6, AC087650.1, GGT3P, CHN1, RGPD1, RPL26P19, OR1B1, AMN, CTB-50E14.5, NF1P7, PCDHA2, YRDCP1, SERPINA3, RP11-9D8.1, RP11-560B16.5, TNFSF11, CAMP,
SOX12, COL18A1, HNRNPA1P51, FBP2, MTX1LP, BMS1P13, TMEM161A, ZNF579, PPP1R3F, SPON2, PTK7, CDC42EP5, MC4R, ALOX15, SYT16, ISYNA1, FBLIM1, DYSF, LCN12, SLC7A4, AP000304.12, RPS4XP15, RP11-187C18.4, LRRC47, MTA1,
DCAKD, PCDHAC2, RP4-725G10.3, MAMDC2, SFMBT2, MIOX, KLHL4, FILIP1L, TRIM71, RRAS, GLIS1, SYTL5, CTD-2538A21.1, ITGB4, CBS, BRSK2, PRICKLE4, LEMD2, UBALD1, KCNH8, GJB5, CT47A12, RP11-457D20.2, PRAG1, PCDH7,
OLAH, H3C9P, RNF44, BCAR1, UNC5CL, CTU1, ZNF282, WDR72, BFSP1, SOX18, FCGBP, DDX11L9, RP11-17M15.2, PVRIG2P, AC068137.13, DND1, CHST2, RP11-20O24.1, GOLGA8K, RP11-149F8.3, RPL21P5, OR2A4, EPHA2, SHC2, GS1-304P7.1

Transcription factor: CDX1 (caudal type homeobox 1)
